Disease: Brooke-Spiegler syndrome
Species: Rattus norvegicus
Database: Alliance of Genome Resources disease annotations
Description: A skin disease that is characterized by the development of several types of tumors from the skin, has material basis in heterozygous mutation in the CYLD gene on chromosome 16q12.
Identifier: DOID:0050693
Synonyms: Ancell-Spiegler cylindromas; BRSS; BSS; CYLD cutaneous syndrome; dermal eccrine cylindroma; familial cylindromatosis
Parent terms: is a autosomal dominant disease; is a Skin Neoplasms; is a Hereditary Neoplastic Syndromes
Evidence codes: IEA electronic annotation

Associated genes (2):
- Cyld (CYLD lysine 63 deubiquitinase): implicated via orthology, IEA based on CYLD (Hsa)
- Cyld-ps1 (CYLD lysine 63 deubiquitinase, pseudogene 1): implicated via orthology, IEA based on CYLD (Hsa)
